# cAMP transport

Organism: Homo sapiens
Source: Gene Ontology annotations
Aspect: biological process
Evidence codes: IDA direct assay; IMP mutant phenotype

The directed movement of cyclic AMP (cAMP), into, out of or within a cell.

Genes annotated directly (2):
- ABCC4 (ATP binding cassette subfamily C member 4 (PEL blood group)): involved in, IDA PMID:11856762; IMP (occurs in choroid plexus epithelial cell) PMID:25986174
- ABCC5 (ATP binding cassette subfamily C member 5): involved in, IMP PMID:10893247

Identifier: GO:0070730
Synonyms: cyclic AMP transport
Parent terms: is a purine ribonucleotide transport; is a adenine nucleotide transport; is a cyclic nucleotide transport
